Organism: Homo sapiens
Source: MSigDB 2026.2.Hs, GO biological process

Members (7):
- UNC13B (unc-13 homolog B)
- ELOVL4 (ELOVL fatty acid elongase 4)
- RIMS1 (regulating synaptic membrane exocytosis 1)
- ABAT (4-aminobutyrate aminotransferase)
- RIMS2 (regulating synaptic membrane exocytosis 2)
- NLGN2 (neuroligin 2)
- NTSR1 (neurotensin receptor 1)

Set: GOBP_POSITIVE_REGULATION_OF_INHIBITORY_POSTSYNAPTIC_POTENTIAL
positive regulation of inhibitory postsynaptic potential
Exact source: GO:0097151
